TRIM69 (Homo sapiens): relations recorded in curated interaction databases

TRIM69 interacts with A2M (IntAct) [PMID 32814053]; ADH4 (IntAct) [PMID 32296183]; AIFM2 (IntAct/BioGRID) [PMID 32296183, 36423520]; ALB (IntAct) [PMID 32814053]; ANXA9 (IntAct/BioGRID) [PMID 28514442, 33961781]; APP (BioGRID) [PMID 21832049]; ASNS (IntAct/BioGRID) [PMID 25416956, 31515488, 32296183]; ATP5MC1 (IntAct/BioGRID) [PMID 21516116, 25416956, 31515488, 32296183]; ATXN1 (IntAct) [PMID 32814053]; BAG3 (BioGRID) [PMID 23824909]; BAG6 (IntAct) [PMID 32814053]; BEX2 (IntAct/BioGRID) [PMID 32296183]; BIN3 (IntAct/BioGRID) [PMID 32296183]; BLOC1S2 (IntAct/BioGRID) [PMID 28514442, 33961781]; BLOC1S5 (IntAct/BioGRID) [PMID 28514442, 33961781]; CASP6 (IntAct) [PMID 32814053]; CDSN (BioGRID) [PMID 32296183]; CHAT (IntAct) [PMID 32814053]; DBH (IntAct) [PMID 32814053]; DDIT4L (IntAct) [PMID 32296183]; DDX39A (BioGRID) [PMID 32393512]; DMWD (IntAct) [PMID 32814053]; DTNBP1 (IntAct/BioGRID) [PMID 28514442, 33961781]; DVL1 (BioGRID) [PMID 25416956]; ETFDH (IntAct/BioGRID) [PMID 32296183].
TRIM69 interacts with FAM110A (IntAct/BioGRID) [PMID 25416956, 32296183]; FAM161A (IntAct/BioGRID) [PMID 32296183]; FAM90A1 (IntAct/BioGRID) [PMID 32296183]; FGFR3 (IntAct) [PMID 32814053]; FKBP1B (IntAct/BioGRID) [PMID 25416956, 32296183]; GEM (IntAct/BioGRID) [PMID 32296183]; GFAP (IntAct) [PMID 32814053]; GJA1 (BioGRID) [PMID 35391932]; GLE1 (IntAct) [PMID 32814053]; GSN (IntAct) [PMID 32814053]; HAUS1 (IntAct/BioGRID) [PMID 25416956, 32296183]; HGS (IntAct/BioGRID) [PMID 26871637, 32296183]; HMOX2 (IntAct) [PMID 32814053]; HRAS (IntAct) [PMID 32814053]; IFNAR2 (BioGRID) [PMID 35794827]; IYD (IntAct/BioGRID) [PMID 25416956, 25910212]; KIF1B (IntAct) [PMID 32814053]; KLF11 (IntAct) [PMID 32814053]; KLHL38 (IntAct/BioGRID) [PMID 32296183]; KRT17 (IntAct/BioGRID) [PMID 25416956]; LAMP2 (IntAct) [PMID 32814053]; LARP1B (IntAct/BioGRID) [PMID 25416956]; LMNA (IntAct) [PMID 32814053]; LYSMD1 (IntAct/BioGRID) [PMID 32296183]; MAGEA4 (IntAct/BioGRID/HPRD) [PMID 16189514, 21516116, 25416956, 27377895, 31515488, 32296183].
TRIM69 interacts with MAJIN (IntAct/BioGRID) [PMID 32296183]; MECP2 (IntAct) [PMID 32814053]; MED20 (IntAct/BioGRID) [PMID 32296183]; MID2 (IntAct/BioGRID) [PMID 32296183]; NDUFV2 (IntAct) [PMID 32814053]; NEK8 (IntAct/BioGRID) [PMID 25416956, 32296183]; NF2 (IntAct) [PMID 32814053]; NOS3 (IntAct) [PMID 32814053]; NTAQ1 (IntAct/BioGRID) [PMID 32296183]; NUP58 (IntAct) [PMID 32814053]; PML (BioGRID/HPRD) [PMID 12837286]; POLR3K (IntAct/BioGRID) [PMID 32296183]; POTEF (IntAct/BioGRID) [PMID 28514442, 33961781]; PPP1R18 (IntAct/BioGRID) [PMID 25416956]; RAN (IntAct) [PMID 32814053]; RBFA (IntAct/BioGRID) [PMID 28514442, 33961781]; RECK (IntAct/BioGRID) [PMID 21516116, 25416956, 32296183]; RIGI (BioGRID) [PMID 32513696]; RINT1 (IntAct/BioGRID) [PMID 32296183]; RRM1 (IntAct/BioGRID) [PMID 28514442, 33961781]; RSPH14 (IntAct/BioGRID) [PMID 25416956, 32296183]; SF1 (IntAct/BioGRID) [PMID 25416956]; SF3A3 (IntAct/BioGRID) [PMID 21516116, 25416956]; SH3GLB1 (IntAct) [PMID 32814053]; SKIL (HPRD) [PMID 15231748].
TRIM69 interacts with SNAPIN (IntAct/BioGRID) [PMID 28514442, 33961781]; SNX31 (BioGRID) [PMID 33961781]; SPMIP2 (IntAct/BioGRID) [PMID 32296183]; SPRED1 (IntAct) [PMID 32814053]; STMN3 (IntAct/BioGRID) [PMID 32296183]; SYCE2 (IntAct/BioGRID) [PMID 32296183]; SYNE4 (IntAct/BioGRID) [PMID 25416956]; TARDBP (IntAct) [PMID 32814053]; TLR3 (BioGRID) [PMID 21911421]; TLR4 (BioGRID) [PMID 21911421]; TLR9 (BioGRID) [PMID 21911421]; TNNT2 (IntAct/BioGRID) [PMID 32296183]; TP53 (BioGRID) [PMID 30844644]; TRIM4 (IntAct/BioGRID) [PMID 28514442, 33961781]; TRIM44 (IntAct/BioGRID) [PMID 25416956]; TRIM54 (IntAct/BioGRID) [PMID 31391242]; TRIM55 (IntAct/BioGRID) [PMID 31391242]; TRIM63 (IntAct/BioGRID) [PMID 31391242]; TSC1 (IntAct) [PMID 32814053]; UBE2D1 (BioGRID) [PMID 23131556]; UBE2D3 (BioGRID) [PMID 23131556]; UBE2E1 (BioGRID) [PMID 23131556]; UBE2H (BioGRID) [PMID 23131556]; UBE2N (BioGRID) [PMID 23131556]; WASHC1 (BioGRID) [PMID 32296183].
TRIM69 interacts with WWOX (IntAct/BioGRID) [PMID 32296183]; ZNF483 (IntAct/BioGRID) [PMID 25416956].